# GOBP_MYELOID_LEUKOCYTE_CYTOKINE_PRODUCTION

Organism: Homo sapiens
Source: MSigDB 2026.2.Hs, GO biological process

myeloid leukocyte cytokine production

Members (24):
- SIRT1 (sirtuin 1)
- DDX21 (DExD-box helicase 21)
- PLCG2 (phospholipase C gamma 2)
- MIF (macrophage migration inhibitory factor)
- WNT5A (Wnt family member 5A)
- BCL10 (BCL10 immune signaling adaptor)
- RTN4 (reticulon 4)
- TGFB2 (transforming growth factor beta 2)
- TICAM1 (TIR domain containing adaptor molecule 1)
- NR4A3 (nuclear receptor subfamily 4 group A member 3)
- TGFB3 (transforming growth factor beta 3)
- HLA-G (major histocompatibility complex, class I, G)
- SEMA7A (semaphorin 7A (JohnMiltonHagen blood group))
- TGFB1 (transforming growth factor beta 1)
- MAVS (mitochondrial antiviral signaling protein)
- CD74 (CD74 molecule)
- CUEDC2 (CUE domain containing 2)
- DHX36 (DEAH-box helicase 36)
- RIGI (RNA sensor RIG-I)
- LAPTM5 (lysosomal protein transmembrane 5)
- KIT (KIT proto-oncogene, receptor tyrosine kinase)
- DDX1 (DEAD-box helicase 1)
- IRAK3 (interleukin 1 receptor associated kinase 3)
- LILRB1 (leukocyte immunoglobulin like receptor B1)

Exact source: GO:0061082
